Organism: Homo sapiens
Source: miEAA, NPInter mature

microRNAs (9):
- hsa-miR-138-2-3p
- hsa-miR-139-3p
- hsa-miR-185-3p
- hsa-miR-221-3p
- hsa-miR-320b
- hsa-miR-320c
- hsa-miR-4306
- hsa-miR-4429
- hsa-miR-4644

microRNA set: LINC00641
